# Neuroepithelial cells, Brain

Organism: Homo sapiens
Source: ScType database
Tissue: Brain

Expressed markers (8):
- NES (nestin)
- HES1 (hes family bHLH transcription factor 1)
- CDH1 (cadherin 1)
- NOTCH1 (notch receptor 1)
- OCLN (occludin)
- HES3 (hes family bHLH transcription factor 3)
- SOX2 (SRY-box transcription factor 2)
- SOX10 (SRY-box transcription factor 10)
